GO term: glycine hydroxymethyltransferase activity
Species: Pseudomonas aeruginosa PAO1
Database: Gene Ontology annotations
Description: Catalysis of the reaction: (6R)-5,10-methylene-5,6,7,8-tetrahydrofolate + glycine + H2O = (6S)-5,6,7,8-tetrahydrofolate + L-serine.
Identifier: GO:0004372
Parent terms: is a hydroxymethyl-, formyl- and related transferase activity
Aspect: molecular function
Evidence codes: IBA biological aspect of ancestor; IEA electronic annotation

Genes annotated directly (3):
- glyA1 (serine hydroxymethyltransferase): enables, IEA; IBA
- glyA2 (serine hydroxymethyltransferase): enables, IEA; IBA
- glyA3 (serine hydroxymethyltransferase): enables, IEA; IBA
